Organism: Homo sapiens
Source: Enrichr library BioPlex 2017
Set type: proteins that physically interact with the named protein or belong to its complex
Resource: http://bioplex.hms.harvard.edu/

Genes (10):
APLNR ARHGEF26 ATP5F1D FAHD1 GNAS MCL1 MCUR1 MRM3 NDUFA13 TMEM70

Gene list: CPT2
